Organism: Homo sapiens
Source: Harmonizome dataset GO Molecular Function Annotations 2015
Set type: molecular function

Genes (8):
BBS4 BICD1 BICDL1 HTT PAFAH1B1 SNX5 SNX6 SPTBN5

Set: dynactin binding
Interacting selectively and non-covalently with any part of a dynactin complex; dynactin is a large protein complex that activates dynein-based motor activity. (Gene Ontology, GO_0034452)
Link: http://amigo.geneontology.org/amigo/term/GO:0034452
